Organism: Homo sapiens
Source: Enrichr library Rare Diseases AutoRIF ARCHS4 Predictions
Set type: genes associated with a disease
Resource: https://amp.pharm.mssm.edu/geneshot/

Genes (200):
ACIN1, ACLY, ADRM1, ALYREF, AP1B1, AP3D1, ARHGAP11A, ASPM, ATAD3A, AURKB, BAZ1B, BCOR, BUB1, BUB1B, CAD, CALR, CAPG, CCAR2, CCNA2, CCNB1, CCNF, CDC20, CDC25A, CDCA5, CDCA8,
CDK2, CENPF, CEP55, CHAF1A, CHD4, CHERP, CKAP5, CLCN7, CNOT1, CNOT3, CTB-50L17.10, CTSD, DCAF15, DDX54, DEPDC1, DHX37, DVL2, E2F1, EEF2, EIF3A, EIF3B, EIF3C, EIF4G1, ERF, ESPL1,
FANCI, FBXL19, FOXK2, FOXM1, FUBP3, GALNT2, GANAB, GATAD2A, GCN1, GTF3C1, GTF3C4, GTSE1, H2AX, HASPIN, HCFC1, HDAC1, HDGF, HMG20B, HMGXB3, HNRNPA3, HNRNPAB, HNRNPL, HNRNPU, HNRNPUL1, HUWE1,
HYOU1, ICMT, ILF3, INCENP, IQGAP3, IRAK1, KDM5C, KHDRBS1, KHSRP, KIF11, KIF14, KIF20A, KIF23, KIF2C, KIF4A, KIFC1, KPNB1, LARP1, LIG1, LMNB1, LMNB2, LONP1, LRRC59, MAFB, MAZ,
MCM2, MCM4, MCM7, MDC1, MLANA, MNX1, MTA2, MYBBP1A, MYBL2, NACC1, NCAPD2, NCAPD3, NCAPG, NCAPG2, NCAPH, NEMP1, NOC2L, NONO, NSD2, NT5DC2, NUP188, NUP205, NUSAP1, PARP1, PES1,
PFAS, PHF19, PHRF1, PLK1, POLD1, POLE, POM121, PPP6R1, PRC1, PRKCSH, PRKDC, PRPF19, PRPF8, PRRC2A, PTBP1, RACGAP1, RAD21, RANGAP1, RAVER1, RCC1, RCC2, RNF40, SACK1D, SART1, SCAF1,
SELENON, SENP3, SETD1A, SF3A1, SF3A2, SFPQ, SH3PXD2B, SLC38A12, SLC4A2, SMARCD1, SMC1A, SMC4, SMG5, SMPD4, SNRNP200, SPAG5, SPINDOC, SRCAP, SRRT, SSRP1, ST3GAL4, STIP1, STRN4, SUPT6H, SZRD1,
TACC3, TAF15, TBC1D16, TCF19, TCF3, TCOF1, THOP1, TICRR, TMPO, TOMM40, TOP2A, TPX2, TRIM28, TROAP, TRRAP, TTYH3, U2AF2, UBA1, UBE2S, UBTF, UPF1, VARS1, VAT1, YBX1, ZNF282

Set: Non functioning pancreatic endocrine tumor
